# CARTEOLOL

Organism: Homo sapiens
Source: DSigDB
Evidence: ChEMBL activity

Targets (2):
- ADRB1 (adrenoceptor beta 1)
- ADRB2 (adrenoceptor beta 2)
